# Signaling By GPCR R-HSA-372790

Organism: Homo sapiens
Source: Enrichr library Reactome 2022
Set type: genes taking part in a curated pathway
Resource: https://reactome.org/download-data

Genes (689):
ABHD12, ABHD6, ABR, ACKR1, ACKR2, ACKR3, ACKR4, ADCY1, ADCY2, ADCY4, ADCY5, ADCY6, ADCY7, ADCY8, ADCY9, ADCYAP1, ADCYAP1R1, ADGRE1, ADGRE2, ADGRE3, ADGRE5, ADM, ADM2, ADORA1, ADORA2A,
ADORA2B, ADORA3, ADRA1A, ADRA1B, ADRA1D, ADRA2A, ADRA2B, ADRA2C, ADRB1, ADRB2, ADRB3, AGTR1, AGTR2, AGXT, AHCYL1, AKAP13, AKT1, AKT2, AKT3, ANXA1, APLN, APLNR, APP, ARHGEF1, ARHGEF10,
ARHGEF10L, ARHGEF11, ARHGEF12, ARHGEF15, ARHGEF16, ARHGEF17, ARHGEF18, ARHGEF19, ARHGEF2, ARHGEF25, ARHGEF26, ARHGEF3, ARHGEF33, ARHGEF35, ARHGEF37, ARHGEF38, ARHGEF39, ARHGEF4, ARHGEF40, ARHGEF5, ARHGEF6, ARHGEF7, ARHGEF9, ARRB1, ARRB2,
AVPR1A, AVPR1B, AVPR2, BDKRB1, BDKRB2, BRS3, BTK, C1QTNF1, C3, C3AR1, C5, C5AR1, C5AR2, CALCA, CALCB, CALCR, CALCRL, CALM1, CAMK2A, CAMK2B, CAMK2D, CAMK2G, CAMK4, CAMKK1, CAMKK2,
CASR, CCKAR, CCKBR, CCL1, CCL11, CCL13, CCL16, CCL17, CCL19, CCL2, CCL20, CCL21, CCL22, CCL23, CCL25, CCL27, CCL28, CCL3, CCL3L1, CCL4, CCL4L1, CCL5, CCL7, CCR1, CCR2,
CCR3, CCR5, CCR6, CCR7, CCR8, CCR9, CCRL2, CD200R1, CD55, CDC42, CDK5, CHGA, CHRM1, CHRM2, CHRM3, CHRM4, CHRM5, CMKLR1, CNOT6, CORT, CPAMD8, CREB1, CRH, CRHBP, CRHR1,
CRHR2, CX3CL1, CX3CR1, CXCL1, CXCL10, CXCL11, CXCL12, CXCL13, CXCL16, CXCL2, CXCL3, CXCL5, CXCL6, CXCL8, CXCL9, CXCR1, CXCR2, CXCR3, CXCR4, CXCR5, CXCR6, CYSLTR1, CYSLTR2, DAGLA, DAGLB,
DGKA, DGKB, DGKD, DGKE, DGKG, DGKH, DGKI, DGKK, DGKQ, DGKZ, DHH, DHX34, DRD1, DRD2, DRD3, DRD4, DRD5, ECE1, ECT2, EDN1, EDN2, EDN3, EDNRA, EDNRB, EEF1AKMT4-ECE2,
EGFR, F2R, F2RL1, F2RL2, F2RL3, FFAR1, FFAR2, FFAR3, FFAR4, FGD1, FGD4, FPR1, FPR2, FPR3, FSHB, FSHR, FZD1, FZD10, FZD2, FZD4, FZD6, FZD7, FZD8, FZD9, GABBR2,
GAL, GALR1, GALR2, GALR3, GAST, GCG, GHRH, GHRHR, GHRL, GHSR, GIPR, GLP1R, GLP2R, GNA11, GNA12, GNA13, GNA14, GNA15, GNAI1, GNAI2, GNAI3, GNAL, GNAQ, GNAS, GNAT1,
GNAT2, GNAT3, GNAZ, GNB1, GNB2, GNB3, GNB4, GNB5, GNG10, GNG11, GNG12, GNG13, GNG2, GNG3, GNG4, GNG5, GNG7, GNG8, GNGT1, GNGT2, GNRH1, GNRH2, GNRHR, GPBAR1, GPER1,
GPHA2, GPHB5, GPNMB, GPR132, GPR143, GPR15, GPR150, GPR17, GPR176, GPR18, GPR183, GPR20, GPR25, GPR27, GPR31, GPR32, GPR35, GPR37, GPR37L1, GPR39, GPR4, GPR45, GPR55, GPR65, GPR68,
GPR83, GPR84, GPRC6A, GPSM1, GPSM2, GPSM3, GRB2, GRK2, GRK3, GRK5, GRK6, GRM1, GRM2, GRM3, GRM4, GRM5, GRM6, GRM7, GRM8, GRPR, HBEGF, HCAR1, HCAR2, HCAR3, HCRT,
HCRTR1, HEBP1, HRAS, HRH2, HRH3, HRH4, HTR1A, HTR1B, HTR1D, HTR1E, HTR1F, HTR2A, HTR2C, HTR4, HTR5A, HTR6, HTR7, IAPP, IHH, INSL3, INSL5, ITGA5, ITGB1, ITPR1, ITPR2,
ITPR3, ITSN1, KALRN, KEL, KISS1, KISS1R, KNG1, KPNA2, LHB, LHCGR, LPAR1, LPAR2, LPAR3, LPAR4, LPAR5, LPAR6, LTB4R, LTB4R2, MAPK1, MAPK3, MAPK7, MC1R, MC2R, MC3R, MC4R,
MC5R, MCF2, MCF2L, MCHR1, MCHR2, MGLL, MLNR, MMP3, MRLN, MTNR1A, MTNR1B, NBEA, NGEF, NLN, NLRP3, NMBR, NMS, NMU, NMUR1, NMUR2, NPB, NPBWR1, NPBWR2, NPFF, NPFFR1,
NPFFR2, NPS, NPSR1, NPW, NPY, NPY1R, NPY2R, NPY4R2, NPY5R, NRAS, NTS, NTSR1, NTSR2, OBSCN, OPN1LW, OPN1MW3, OPN1SW, OPN3, OPN4, OPN5, OPRD1, OPRK1, OPRL1, OPRM1, OXER1,
OXGR1, OXT, OXTR, P2RY1, P2RY10, P2RY12, P2RY13, P2RY14, P2RY2, P2RY4, P2RY6, PCDHA4, PCDHA6, PCP2, PDE10A, PDE11A, PDE1A, PDE1B, PDE1C, PDE2A, PDE3A, PDE3B, PDE4A, PDE4B, PDE4C,
PDE4D, PDE7A, PDE7B, PDE8A, PDE8B, PDPK1, PDYN, PENK, PF4, PIK3CA, PIK3CG, PIK3R1, PIK3R2, PIK3R3, PIK3R5, PIK3R6, PKN1, PLA2G4A, PLCB1, PLCB2, PLCB3, PLCB4, PLEKHG2, PLEKHG5, PLPPR1,
PLPPR2, PLPPR3, PLPPR4, PLPPR5, PLXNB1, PMCH, PNOC, POMC, PPAN-P2RY11, PPBP, PPP1CA, PPP1R1B, PPP2CA, PPP2CB, PPP2R1A, PPP2R1B, PPP2R5D, PPP3CA, PPP3CB, PPP3CC, PPP3R1, PPY, PREX1, PRKACB, PRKACG,
PRKAR1A, PRKAR1B, PRKAR2A, PRKAR2B, PRKCA, PRKCB, PRKCD, PRKCE, PRKCG, PRKCH, PRKCQ, PRKX, PRLH, PRLHR, PROK1, PROK2, PROKR1, PROKR2, PRPF38B, PTAFR, PTCH1, PTCH2, PTGDR, PTGDR2, PTGER1,
PTGER2, PTGER3, PTGER4, PTGFR, PTGIR, PTH1R, PTH2, PTH2R, PTHLH, PTRH2, PYY, QRFP, QRFPR, RAMP1, RAMP2, RAMP3, RASGRF2, RASGRP1, RASGRP2, RGR, RGS1, RGS10, RGS11, RGS12, RGS14,
RGS16, RGS17, RGS18, RGS19, RGS20, RGS21, RGS22, RGS3, RGS4, RGS5, RGS6, RGS7, RGS8, RGS9BP, RGSL1, RHO, RHOA, RHOB, RHOC, RIPK2, RLN2, RLN3, ROCK1, ROCK2, RPS6KA1,
RPS6KA2, RPS6KA3, RRH, RXFP1, RXFP2, RXFP3, RXFP4, S1PR1, S1PR2, S1PR3, S1PR4, S1PR5, SAA2, SCT, SCTR, SFTPA2, SHC1, SHH, SMOX, SOS1, SOS2, SRC, SST, SSTR1, SSTR2,
SSTR3, SSTR4, SSTR5, SUCNR1, TAAR1, TAAR5, TAAR6, TAAR8, TAAR9, TAC1, TAC3, TACR1, TACR2, TACR3, TAS1R1, TAS1R2, TAS1R3, TAS2R1, TAS2R10, TAS2R13, TAS2R14, TAS2R16, TAS2R19, TAS2R20, TAS2R3,
TAS2R30, TAS2R31, TAS2R38, TAS2R39, TAS2R4, TAS2R40, TAS2R41, TAS2R42, TAS2R43, TAS2R45, TAS2R46, TAS2R5, TAS2R50, TAS2R60, TAS2R7, TAS2R8, TAS2R9, TBXA2R, TIAM1, TIAM2, TRH, TRHR, TRIO, TRPC3, TRPC6,
TRPC7, TSHB, TSHR, TTF2, UBD, UCMA, UCN, UCN2, UCN3, UTS2, UTS2B, UTS2R, VAV1, VAV2, VAV3, VIPR1, VIPR2, WNT1, WNT10A, WNT10B, WNT11, WNT16, WNT2, WNT2B, WNT3,
WNT3A, WNT4, WNT5A, WNT6, WNT7A, WNT7B, WNT8A, WNT8B, WNT9A, WNT9B, XCL1, XCL2, XCR1, XK
